Organism: Candida dubliniensis CD36
Source: Gene Ontology annotations
Aspect: cellular component
Evidence codes: IEA electronic annotation

Genes annotated directly (3):
- APM1 (Apm1p): part of, IEA
- APM4 (Apm4p): part of, IEA
- CD36_60370 (uncharacterized protein): part of, IEA

GO term: clathrin adaptor complex
A membrane coat adaptor complex that links clathrin to a membrane.
Identifier: GO:0030131
Parent terms: is a AP-type membrane coat adaptor complex; part of clathrin coat
